# epidermal lamellar body membrane

Organism: Sus scrofa
Source: Gene Ontology annotations
Aspect: cellular component
Evidence codes: IEA electronic annotation

The lipid bilayer surrounding an epidermal lamellar body, a specialized secretory organelle found in keratinocytes and involved in the formation of an impermeable, lipid-containing membrane that serves as a water barrier and is required for correct skin barrier function.

Genes annotated directly (1):
- ABCA12 (ATP binding cassette subfamily A member 12): located in, IEA

Identifier: GO:0097234
Parent terms: is a lamellar body membrane; part of epidermal lamellar body
